# Lateral hypothalamic area

Organism: Mus musculus (genes given as human orthologs)
Source: Harmonizome dataset Allen Brain Atlas Adult Mouse Brain Tissue Gene Expression Profiles
Set type: tissue
Association: gene-tissue associations by differential expression of gene across tissues
Measurement: gene expression by in situ hybridization

The lateral hypothalamus or lateral hypothalamic area is a part of the hypothalamus. It is concerned with hunger. Damage to this area can cause reduced food intake. Stimulating the lateral hypothalamus causes a desire to eat, while stimulating the ventromedial hypothalamus causes a desire to stop eating. [WP,unvetted]. (Uber Anatomy Ontology, UBERON_0002430)

High expression (158):
HCRT, PMCH, SPATA9, KRT34, FEZF1, VMO1, GARRE1, BLOC1S3, C1orf174, TENT5A, IFI44L, LMO1, ATXN10, JAG1, SETD1A, NENF, VASH2, OR10V1, L3MBTL1, CWC15, UGT1A4, GPR62, LGALS2, FCRL5, NR5A1,
WNT3A, CLDND2, FAM53A, CLCF1, KIF17, BHLHA15, NKAIN2, PNMA8B, GPR35, LHFPL4, BORA, DPT, CNOT10, DSCAM, XIRP2, AQP2, GALNT5, TIMP2, EPPIN-WFDC6, DUSP19, PAFAH1B2, PAFAH2, NEU3, IFRD2, OCM,
SHD, RPS23, GRAMD1A, TAC3, APLN, PLEKHA3, UGT3A1, LDOC1, CWC25, DPAGT1, ACTBL2, SLC1A4, ERGIC2, SLC25A38, RAB27B, EPS8L1, DNAJB8, POLDIP3, WFDC5, PDIA2, KAT14, CD5, SET, SPON2, EIF3M,
CNPY3, TPGS1, AMACR, CLDN12, ARMC2, ITPRIPL1, MYL6B, MYG1, SLC10A1, CETN2, GPATCH2, PHKA1, SLC12A4, MSX2, NAGS, SQOR, CD200R1, MAPT, SOFU1, GADD45B, CDK18, TNFRSF17, SMAD2, RBM27, ITGB6,
ADRA2A, SETD5, MOB1A, SLC3A1, PTPN23, ADGRG1, MAGED1, ESYT3, SLC22A24, LUC7L, DCXR, NFKBIZ, SH3TC2, ARAF, GALR1, ICAM4, TLR6, SDHAF2, TYRP1, EAF2, CCT6B, ABCC9, ZSCAN10, CDC42EP2, SYT15,
CCDC93, RFX4, EEF2KMT, SYT6, CBX5, DCLRE1B, RPS15, N4BP1, DAXX, SLPI, PCBD1, RBM12, AAMP, EZH2, DAAM1, NRSN2, MB, JARID2, TXNDC5, MUC13, DHX57, ALDH3B1, NR2C1, BCAP29, BSPRY,
CHRNA10, TFAP2E, TMEM183A, SLC24A1, VAT1, BRWD3, TLX2, RIOK2

Low expression (261):
TRIM8, RNF20, NUP133, SLC6A2, CIMAP1A, GMPPB, NUDT22, CEL, SPPL2C, HOXC4, NLRP2, TSPYL5, SPOPL, VWDE, VPS36, EXOC5, GRAMD2A, KRT82, ZFP2, UMODL1, GRIK4, CTLA4, CEP72, CBX6, C11orf97,
CCL3L3, CRYGB, HPS4, NPM3, LRRC8B, PCGF3, TMBIM4, SLC7A7, FXYD3, ARHGAP42, ING3, CCDC121, RBMX, DIPK1C, GFOD1, KCP, TG, UPK1A, MSANTD1, TERF2, UBTD2, SELENOI, TMEM256, C18orf54, STEEP1,
SPATA22, SERPINA7, CLDN14, GDF10, GIPR, NAA50, MBD2, CEP126, C12orf60, ZNF567, ADAMTS20, C12orf42, ADGRA2, LRP4, MKKS, ABCG8, ZNF382, TMED6, DPPA2, PIGO, DHPS, LY6G5C, CCNG2, BNIP1, KBTBD2,
CHST14, LBR, ANKEF1, MARVELD3, KSR1, ETFB, DNASE1L1, FMO4, CFL1, HAS3, CNEP1R1, CSTF1, CCND2, CDKN2A, LEP, GID4, PTGER3, ABRAXAS1, SCRN3, GGPS1, TAF5L, POLL, PDCD1LG2, TMEM216, FAM91A1,
ZFP41, NDC80, DEPDC1B, MERTK, YBX2, IFT70B, ZNF326, LIF, CRTAM, HIF1AN, MITF, MCM6, GPCPD1, CCR8, TAMM41, OTC, DOCK3, ALOXE3, PIH1D1, IFT46, EXOC4, RHOH, HILPDA, TPRG1, PCGF5,
C3orf18, FPGT, ARHGEF37, CHLSN, AMBP, TPCN1, GNG13, SPRED2, ANGPTL4, MIDEAS, GRB14, OCA2, PGBD1, SLC25A40, RABGAP1, CFLAR, EGLN3, AOPEP, CEP128, PGK2, VRK1, DGKE, CRYBG3, RB1CC1, MED22,
FAAH, HOXD13, STYXL2, FBXL17, LRRIQ1, COX11, CCDC13, RAD51C, KLF8, PDS5A, NDUFA1, IL12RB2, FUT2, RABEP1, RAPGEF6, MSRB3, PRKD2, CCDC169-SOHLH2, BIN3, COL4A6, LARP4, CRISP1, TUBGCP4, CHERP, CXCR5,
RILP, KRT35, INTU, ZFYVE26, DYNC2I1, REG1B, COBLL1, POLH, RSF1, ACBD5, IQCF5, ACTL9, DNAH11, JADE3, TCF12, GLT1D1, PACSIN3, ZNF729, KIF27, MESP1, BDKRB2, ST6GALNAC2, AHDC1, PRPS2, XKR8,
PIGM, TMEM44, SNRNP200, TSLIG1, NMNAT1, PPARGC1B, ACTR6, CACTIN, MSH6, APOL2, CEP20, ZNF317, PATJ, NOL10, PIK3C3, RAB10, PABPC5, NSMCE4A, SMOC2, NAALADL2, ZNF180, TRIM33, CASP8AP2, DHX16, PDCD2L,
JAGN1, BLZF1, MIPOL1, MECR, TTLL10, ZSWIM7, GSPT1, IPO11, KLF13, CD207, MLLT10, GTPBP3, FOXK2, C4orf17, OSTN, MCHR1, USP36, CKLF, RNF41, DUSP12, ABO, SH2D4A, CYP2C18, MXD1, FOXK1,
KRT12, ZBBX, ARAP2, MEX3C, KCNG1, CMTM2, MARCHF9, ABHD6, LRRFIP1, KIAA1614, GCFC2
